oculocutaneous
Homo sapiens, Harmonizome dataset GeneRIF Biological Term Annotations

Set type: biological term
Association: gene-biological term associations from literature-supported statements describing functions of genes
Measurement: association by literature curation

Genes (12):
- AP3B1 (adaptor related protein complex 3 subunit beta 1)
- G6PC3 (glucose-6-phosphatase catalytic subunit 3)
- GPR143 (G protein-coupled receptor 143)
- MC1R (melanocortin 1 receptor)
- OCA2 (OCA2 melanosomal transmembrane protein)
- RAB38 (RAB38, member RAS oncogene family)
- RAB7A (RAB7A, member RAS oncogene family)
- SLC24A5 (solute carrier family 24 member 5)
- SLC45A2 (solute carrier family 45 member 2)
- TAT (tyrosine aminotransferase)
- TYR (tyrosinase)
- TYRP1 (tyrosinase related protein 1)
